PFOCR Pathway Figure Associations 2024
Organism: Homo sapiens
Source: Harmonizome
Sets of genes/proteins extracted from pathway figures in research publications using optical character recognition, updated for 2024

## PMC10779012__F3
Mechanisms by which pitavastatin and metformin act to (A) turn cancer cells sensitive to chemotherapy and (B) help to revert the exhaustion state of CD8+ T cells (Pathway Figure Optical Character Recognition, )
Genes: CD4, HMGCR, MTOR

## PMC2787666__F2
The complex network of protein-protein interactions of Ape1 (Pathway Figure Optical Character Recognition, )
Genes: CASP9, CHEK1, FANCE, PMS1, PNKP, VEGFA

## PMC10179184__F2
Mechanism of CYLD function in oxidative stress-induced DNA damage (Pathway Figure Optical Character Recognition, )
Genes: CYLD, OTULIN, SPATA2

## PMC10299133__F1
HGF/MET signaling pathway and most frequent alterations in NSCLC (Pathway Figure Optical Character Recognition, )
Genes: HGF, KRAS, STAT3

## PMC3133232__F8
Schematic model of Nrf2 regulation by Keap1 (Pathway Figure Optical Character Recognition, )
Genes: CUL3, KEAP1, MAF, RBX1

## PMC3188357__F2
2-amino-1-methyl-6-phenylimidazo[4,5-b]pyridine (PhIP), is the major genotoxic heterocyclic amine generated from cooking meats at high temperatures (Pathway Figure Optical Character Recognition, )
Genes: CYP1A1, CYP1A2, CYP1B1, PHIP

## PMC2315681__F8
Leptin's roles in the endocardial cushion (Pathway Figure Optical Character Recognition, )
Genes: CDH5, MMP14, MMP2

## PMC1140402__F2
The central carbon metabolism of E (Pathway Figure Optical Character Recognition, )
Genes: ACE, CIT, MAL, OGA

## PMC11223907__F1
Cyclophosphamide Pharmacogenomic Variation in Cancer Treatment and Its Effect on Bioactivation and Pharmacokinetics (Pathway Figure Optical Character Recognition, )
Genes: CYP2C19, CYP2C9, CYP3A4

## PMC2913512__F2
G Protein-Coupled Receptor 87: a Promising Opportunity for Cancer Drug Discovery (Pathway Figure Optical Character Recognition, )
Genes: ELK1, GPR87, MDM2, RHO

## PMC10647353__F4
Unraveling the Potential of miRNAs from CSCs as an Emerging Clinical Tool for Breast Cancer Diagnosis and Prognosis (Pathway Figure Optical Character Recognition, )
Genes: DLL1, JAG1, MAML2, MAML3

## PMC10966134__F8
Schematic illustrating the proposed mechanism by which the PERK pathway modulates autophagy during RACK1‐mediated neuroprotection after TBI (Pathway Figure Optical Character Recognition, )
Genes: ATF4, ATG5, EIF2A, RACK1

## PMC10741648__F1
Reelin signaling pathway (Pathway Figure Optical Character Recognition, )
Genes: CRK, CRKL, DAB1, PDK1, SRC, VLDLR

## PMC11058607__F2
Pathways in HNSCC cells involving growth factor receptors like TGFB causing cell migration and invasion leading to metastasis (Pathway Figure Optical Character Recognition, )
Genes: MAP3K7, MKKS, MTOR, TGFBR1, TGFBR2

## PMC10494486__F7
Signaling model for late-phase IP-10 induction by MRP8/14 in endotoxic mice (Pathway Figure Optical Character Recognition, )
Genes: CXCR3, IRF7, JAK1, STAT1, TLR4, TYK2

## PMC10454862__F10
S100A4 Promotes BCG-Induced Pyroptosis of Macrophages by Activating the NFKB/NLRP3 Inflammasome Signaling Pathway (Pathway Figure Optical Character Recognition, )
Genes: GSDMD, NLRP3, S100A4

## PMC11312736__F8
Saturated and unsaturated fatty acid metabolic pathways and mevalonate and isoprenoid biosynthesis at intermediate and mature stages of YGD and MPT zygotic embryos (Pathway Figure Optical Character Recognition, )
Genes: ACAT2, ECH1, HMGCR, IDI1, MCAT, MVD

## PMC11016731__F3
Rationale for immune checkpoint inhibitors plus targeted therapy for advanced renal cell carcinoma (Pathway Figure Optical Character Recognition, )
Genes: APC, CD28, MSC, MTOR, VHL, ZAP70

## PMC2147675__F1
Antimalarial therapy prevents Myc-induced lymphoma (Pathway Figure Optical Character Recognition, )
Genes: ATG12, BNIP3, GAPDH, MYC

## PMC10987323__F7
MtETC in regulating bacterial infection (Pathway Figure Optical Character Recognition, )
Genes: C2, C3, IL10, NLRP3

## PMC10977403__F2
Dependence receptors have two properties: when the ligand is present, binding to the ligand promotes cell survival, migration or differentiation (Pathway Figure Optical Character Recognition, )
Genes: FAS, JUN, MTOR, PPIA, XIAP

## PMC10216404__F2
Effects of RSV on activation of SIRT1 signalling pathway (Pathway Figure Optical Character Recognition, )
Genes: MSC, NFATC1, RUNX2, SIRT1, SOD2, SOX9

## PMC10142331__F2
SFTSV mediates cell cycle, apoptosis, and the cGAS-STING pathway to achieve immune escape (Pathway Figure Optical Character Recognition, )
Genes: BECN1, CDK1, CGAS, MAX, TBK1

## PMC10147314__F2
NEDD8 regulates the ubiquitin-proteasome degradation pathways related to CRL and MDM2, and it realizes the regulation of proteins by promoting the NFKB, PI3K/AKT/mTOR, Hippo-YAP and receptor tyrosine kinase signaling pathways (Pathway Figure Optical Character Recognition, )
Genes: EGFR, MDM2, MTOR, NEDD8, PTEN, VHL

## PMC11053886__F2
Signaling related to flowering (Pathway Figure Optical Character Recognition, )
Genes: CLOCK, CRY2, ELF3, ELF4, PRR7, PRR9

## PMC2691592__F7
Caenorhabditis elegans Protein Arginine Methyltransferase PRMT-5 Negatively Regulates DNA Damage-Induced Apoptosis (Pathway Figure Optical Character Recognition, )
Genes: CLK2, HUS1, PRMT5

## PMC11043957__F1
Signaling pathways in radiation-induced lung injury (Pathway Figure Optical Character Recognition, )
Genes: IGFBP7, SMAD2, SMAD3, SMAD4

## PMC10647618__F1
Canonical Hedgehog Signaling Pathway (Pathway Figure Optical Character Recognition, )
Genes: GRK2, GSK3B, SMO, SUFU

## PMC2597223__F1
Pathways of apoptosis (Pathway Figure Optical Character Recognition, )
Genes: ARC, BAX, BID, FADD, XIAP

## PMC11213636__F7
Combination of Pirfenidone and Andrographolide Ameliorates Hepatic Stellate Cell Activation and Liver Fibrosis by Mediating TGFB/Smad Signaling Pathway (Pathway Figure Optical Character Recognition, )
Genes: SMAD2, SMAD3, SMAD4

